# Exudative vitreoretinopathy

Organism: Homo sapiens
Source: DisGeNET, all sources
Class: Disease or Syndrome

Score 0.1 to 0.3 (6):
NDP, FZD4, CTNNB1, LRP5, TSPAN12, ZNF408

UMLS: C4072980
